Organism: Homo sapiens
Source: Alliance of Genome Resources disease annotations
Evidence codes: IAGP association of genotype and phenotype

Associated genes (1):
- INSR (insulin receptor): implicated, IAGP

Disease: familial hyperinsulinemic hypoglycemia 5
A hyperinsulinemic hypoglycemia characterized by autosomal dominant inheritance of postprandial hypoglycemia, fasting hyperinsulinemia, and an elevated serum insulin-to-C peptide ratio that has material basis in mutation in the INSR gene on chromosome 19p13.
Identifier: DOID:0070220
Synonyms: HHF5; hyperinsulinemic hypoglycemia due to INSR deficiency; hyperinsulinemic hypoglycemia due to insulin receptor deficiency; hyperinsulinism due to INSR deficiency
Parent terms: is a autosomal dominant disease; is a hyperinsulinemic hypoglycemia
